Organism: Macaca mulatta
Source: Gene Ontology annotations
Aspect: molecular function
Evidence codes: IEA electronic annotation

Genes annotated directly (2):
- NME1: enables, IEA
- NME2: enables, IEA

GO term: protein histidine kinase activity
Catalysis of the reaction: ATP + protein L-histidine = ADP + protein phospho-L-histidine.
Identifier: GO:0004673
Synonyms: histidine kinase activity; protein-histidine kinase activity
Parent terms: is a protein kinase activity; is a phosphotransferase activity, nitrogenous group as acceptor
